plasma membrane (part 5 of 10)
Homo sapiens, Gene Ontology annotations

The membrane surrounding a cell that separates the cell from its external environment. It consists of a phospholipid bilayer and associated proteins.

Identifier: GO:0005886
Synonyms: cell membrane; cellular membrane; cytoplasmic membrane; plasmalemma
Parent terms: is a membrane; part of cell periphery
Child terms with annotated genes: cornified envelope (60); immunological synapse (53); phagocytic cup (31); external side of plasma membrane (386); cytoplasmic side of plasma membrane (178); lateral plasma membrane (72); extrinsic component of plasma membrane (104); leading edge membrane (189); cell trailing edge membrane (2); growth cone membrane (8); sarcolemma (140); cell body membrane (31); tetraspanin-enriched microdomain (10); sperm plasma membrane (13); plasma membrane region (1373); plasma membrane protein complex (666); apical plasma membrane urothelial plaque (4)
Aspect: cellular component
Further genes annotated only to more specific terms: 430
Evidence codes: EXP inferred from experiment; HDA high-throughput direct assay; IBA biological aspect of ancestor; IC inferred by curator; IDA direct assay; IEA electronic annotation; IGI genetic interaction; IMP mutant phenotype; IPI physical interaction; ISM sequence model; ISS sequence or structural similarity; NAS non-traceable author statement; RCA reviewed computational analysis; TAS traceable author statement

Genes annotated directly, continued:
- ATP1B4: located in, TAS PMID:10456317
- GRN: located in, IDA PMID:21092856
- TRAV9-2: located in, NAS PMID:20452950; IEA
- MVB12B: located in, IDA PMID:22232651
- TRPA1: is active in, IBA; IEA | located in, TAS PMID:10066796; IMP PMID:20547126; EXP PMID:21873995; EXP PMID:25389312; 3 more
- RANBP9: located in, EXP PMID:14722085; IEA
- KIR2DS4: is active in, IBA | located in, TAS PMID:7749980; TAS; IEA
- HCST: is active in, IDA PMID:15894612; IBA | located in, TAS
- ITGB6: located in, EXP PMID:17545607; TAS; IEA
- C5AR2 (complement C5a receptor 2): is active in, IBA | located in, EXP PMID:19615750; TAS; IEA
- MAPT: located in, IDA; IDA (part of neuron) PMID:10747907; TAS (part of neuron; part of brain; part of somatodendritic compartment) PMID:28386764; IDA PMID:8522593; 1 more
- IGLV3-21 (immunoglobulin lambda variable 3-21): located in, NAS PMID:20176268; NAS PMID:22158414; TAS; IEA
- AIP: colocalizes with, IDA PMID:17329248
- CHRM3: is active in, IBA; IEA | located in, IDA; IDA PMID:21056967; TAS PMID:3443095; TAS PMID:9547368; 3 more
- IGHA2: located in, NAS PMID:20176268; NAS PMID:22158414; IEA
- TMEM170B: is active in, IBA | located in, IDA PMID:29367600; IEA
- ROR1: is active in, IBA | located in, TAS PMID:1334494; IDA PMID:27162350; TAS PMID:8875995; IEA
- RHBDL1: located in, TAS PMID:9662444
- RAB13: is active in, IBA | located in, IDA; IDA PMID:15528189; IDA PMID:18779367; IEA
- ABCG4: is active in, IBA | located in, IDA PMID:27228027; TAS; IEA
- EFNA1: is active in, IC PMID:12794130; IBA | located in, EXP PMID:18794797; NAS PMID:24217950; TAS; IEA
- ITGB2 (integrin subunit beta 2): is active in, IDA PMID:15684041; IDA PMID:16301335; IDA (part of leukocyte) PMID:16301335; IDA PMID:1676048; 3 more | located in, IDA; EXP PMID:28807980; TAS; IEA
- NOXO1: located in, EXP PMID:12716910; TAS; IEA
- CDK16: located in, IDA; IDA PMID:19524571; EXP PMID:22184064; IEA
- ABCA3: located in, IDA PMID:11718719; IDA (part of brain microvascular endothelial cell; part of endothelial cell of umbilical vein) PMID:23137377
- LYVE1: is active in, IMP PMID:32736525; IBA | located in, TAS PMID:10037799; IDA PMID:26823460; TAS; IEA
- ADAP2: is active in, IBA | located in, IDA PMID:14690521; IEA
- GNRHR: is active in, IBA | located in, TAS PMID:8386108; TAS; IEA
- CALHM1: is active in, IBA | located in, IDA PMID:22711817; IDA PMID:23300080; IEA
- TNF (tumor necrosis factor): located in, EXP PMID:16829952; IDA PMID:18355445; NAS PMID:20194223; IPI PMID:21081755; 4 more
- PDCD1 (programmed cell death 1): is active in, IC PMID:11015443; IDA PMID:30487606; IDA PMID:31754127 | located in, TAS; IEA
- HCRTR1 (hypocretin receptor 1): is active in, IBA | located in, IDA PMID:26950369; TAS PMID:9491897; TAS; IEA
- FZD10: located in, TAS PMID:10448064; IEA
- IL17F: located in, NAS PMID:36260993
- HSP90AB1: is active in, IBA | located in, IDA; EXP PMID:20599762; IEA
- MYMK: located in, IDA PMID:28681861; ISS; IEA
- CPTP: located in, EXP PMID:23863933; IEA
- OSMR: is active in, IDA PMID:15627637; IC PMID:9188471 | located in, TAS
- LCT: located in, TAS PMID:2460343; TAS
- QRICH1: located in, EXP PMID:30281152; IEA
- TRBV7-2 (T cell receptor beta variable 7-2): is active in, IBA | located in, NAS PMID:20452950; IEA
- PSKH1: located in, IDA; EXP PMID:14644153; IEA
- TAS2R16: located in, EXP PMID:16720576; TAS; IEA
- IGLV2-23: located in, NAS PMID:20176268; NAS PMID:22158414; TAS; IEA
- KCNK18: is active in, IBA | located in, IC PMID:12754259; IDA PMID:20006580; TAS; IEA
- SLC15A1 (solute carrier family 15 member 1): is active in, IBA | located in, IC PMID:18367661; IDA (part of endothelial cell of umbilical vein) PMID:23137377; TAS
- TRHDE: located in, TAS PMID:10491199
- SLCO2B1: located in, IDA (part of myoepithelial cell of lactiferous duct; part of capillary endothelial cell) PMID:21278488; EXP PMID:25132355; IDA PMID:29752999; IDA PMID:29871943; 2 more
- CD4: located in, IDA; IDA PMID:11390434; EXP PMID:12089508; EXP PMID:12517957; 7 more
- NOX1: is active in, IBA | located in, IDA PMID:14617635; EXP PMID:26301257; TAS; IEA
- STX8 (syntaxin 8): located in, TAS PMID:10198254
- IFITM3: is active in, IBA | located in, IDA; IDA PMID:20943977; EXP PMID:22511783; EXP PMID:26354436; 2 more
- OR4M1: is active in, IDA PMID:31230984; IBA | located in, IEA
- CD8A: located in, IDA; EXP PMID:1460019; EXP PMID:17341584; EXP PMID:17678538; 4 more
- UCHL1: colocalizes with, IDA PMID:19477270
- FYN: is active in, IBA | located in, IDA; IDA (part of T cell) PMID:12150984; EXP PMID:12218089; IDA PMID:15611048; 3 more
- HRH3: is active in, IBA | located in, TAS PMID:10347254; TAS; IEA
- NUMA1: located in, IDA PMID:24371089; IDA PMID:24996901; IEA
- TMEFF1: is active in, IDA PMID:39048830; IBA | located in, IDA PMID:12743596; IEA
- RP2: located in, IDA; EXP PMID:10942419; IDA PMID:12417528; IDA PMID:20106869; 1 more
- TRGV3: located in, NAS PMID:3458221; IEA
- P2RY8: is active in, IDA PMID:25274307; IBA | located in, IEA
- ATP8B4: is active in, IBA | located in, IDA PMID:20947505; IDA PMID:20961850; TAS; IEA
- VAPA (VAMP associated protein A): is active in, IBA | located in, IDA PMID:10523508; TAS; IEA
- IGHV3-9: located in, NAS PMID:20176268; NAS PMID:22158414; TAS; IEA
- FCER1G: located in, IDA PMID:16735691; TAS; IEA
- SYNJ2: located in, EXP PMID:11084340; IEA
- IGHV1-46: located in, NAS PMID:20176268; NAS PMID:22158414; TAS; IEA
- SLC4A8: is active in, IBA | located in, EXP PMID:18577713; IDA PMID:18577713; TAS; ISS (part of Purkinje cell; part of granule cell); 2 more
- GPR19: is active in, IDA PMID:37923782; IBA | located in, TAS PMID:8830667; IEA
- ITGA2: located in, TAS PMID:1763388; IDA PMID:21310825; TAS PMID:2545729; TAS
- VIPR1: is active in, IBA | located in, TAS PMID:8179610; TAS; IEA
- CLN3: located in, IDA PMID:10191116; IMP PMID:14644441; IDA PMID:15240864; IEA
- DEF6: located in, EXP PMID:15023524; IEA
- IGLV5-37: located in, NAS PMID:20176268; NAS PMID:22158414; IEA
- IL36R: is active in, IBA | located in, TAS PMID:1833184; TAS
- PTPRF: located in, TAS PMID:2972792; TAS
- TRAV6: located in, NAS PMID:20452950; IEA
- RAB8A: is active in, IBA | located in, IDA; EXP PMID:26824392; IEA
- ORAI2: located in, EXP PMID:17452328; IDA PMID:32415068; IEA
- CLEC7A: is active in, IDA PMID:25251945 | located in, EXP PMID:16870151; EXP PMID:17182550; EXP PMID:17230442; TAS; 1 more
- SORCS3: located in, IDA PMID:15710408; IEA
- PTPRT: located in, IDA PMID:18644975; IDA PMID:24846175
- TAS2R38: located in, TAS; IEA | part of, IDA PMID:12379855
- IL2RA: is active in, IC PMID:16293754 | located in, TAS PMID:2467293; TAS PMID:2983318; TAS; IEA
- TM7SF2: located in, TAS PMID:9878250
- FLVCR1: is active in, IDA PMID:22483575; IDA PMID:37100056; IDA PMID:38778100 | located in, EXP PMID:15369674; TAS; IEA
- SEMA6B: is active in, IBA | located in, EXP PMID:32302524; IEA
- AQP3: is active in, IBA | located in, IDA; EXP PMID:12239222; IDA PMID:14521551; IDA PMID:18718702; 3 more
- RIPK1: located in, NAS PMID:33495445; TAS; ISS; IEA
- ABCB1: located in, IDA; IDA PMID:18619525; IDA (part of brain microvascular endothelial cell; part of endothelial cell of umbilical vein) PMID:23137377; IDA PMID:35970996; 2 more
- PGR: is active in, IMP PMID:22031296
- FGFBP1 (fibroblast growth factor binding protein 1): located in, EXP PMID:11148217; EXP PMID:15806171; IEA
- ADCYAP1R1: is active in, IDA PMID:36385145; IBA | located in, TAS PMID:7902709; TAS; IEA
- GPR135 (G protein-coupled receptor 135): is active in, IBA | located in, IDA PMID:28827538; IEA
- CHRM2: is active in, IDA PMID:22278061; IBA | located in, IDA; IDA PMID:24256733; TAS PMID:3037705; TAS PMID:3443095; 2 more
- BMPR2: is active in, IBA | located in, IDA; IDA PMID:12045205; IDA PMID:15657086; IDA PMID:25187962; 3 more
- INPP5K (inositol polyphosphate-5-phosphatase K): is active in, IBA | located in, IDA PMID:12556481; IDA PMID:21712384
- GRIA2: is active in, IBA | located in, EXP PMID:23739980; EXP PMID:31300657; TAS PMID:8003671; TAS; 2 more
- DIP2A: located in, IDA; EXP PMID:20054002; IEA
- SLC31A1: is active in, IBA | located in, IDA PMID:11734551; EXP PMID:12023893; EXP PMID:15326162; IDA PMID:17525160; 8 more
- RXFP3: is active in, IBA | located in, TAS PMID:10806363; TAS; IEA
- SGCG: located in, NAS PMID:19899002; TAS PMID:8641426; TAS; IEA
- TMEM50B: located in, HDA PMID:16780588
- CD93: is active in, IBA | located in, IDA; EXP PMID:24809468; EXP PMID:26848865; TAS; 1 more
- OPCML: is active in, IBA | located in, TAS PMID:1333602; TAS; IEA
- ANO1: is active in, IBA | located in, IDA; IDA PMID:21984732; IDA PMID:22178883; IDA PMID:22946059; 4 more
- MDGA1: located in, IDA; IDA PMID:15922729; TAS; IEA; 1 more
- UPK2: located in, TAS PMID:8175808; IEA
- STXBP2: is active in, IBA | located in, IDA PMID:18588921; IDA PMID:26771955; IEA
- HTR7: is active in, IDA PMID:22448645; IBA | located in, IDA; TAS; IEA
- PTGFR: is active in, IBA | located in, IDA (part of epithelial cell of prostate) PMID:18508192; TAS PMID:8300593; TAS; IEA
- SLC9A7: is active in, IBA | located in, IDA PMID:30335141; IEA
- SMAGP: located in, IDA; EXP PMID:15021913; IEA
- KCNN3: is active in, IBA | located in, EXP PMID:12808432; EXP PMID:36502918; TAS; IEA
- PPIL2: located in, IDA PMID:15946952
- SLC7A10: is active in, IBA | located in, TAS PMID:10734121; NAS PMID:10863037; TAS; ISS; 1 more
- ALG10B: located in, IDA PMID:14525949
- TSPAN14 (tetraspanin 14): is active in, IBA | located in, IDA PMID:23091066; EXP PMID:26686862; TAS; IEA
- SLC28A2: is active in, IBA | located in, TAS PMID:9435697; TAS; ISS (part of hepatocyte); ISS (part of neuron; part of striatum)
- CXCR4: located in, TAS PMID:10393923; EXP PMID:10452968; EXP PMID:14602072; IDA PMID:19665027; 3 more
- ALOX15B: located in, IDA; IDA PMID:12704195; IDA PMID:27435673; IEA
- TRPM2 (transient receptor potential cation channel subfamily M member 2): is active in, IBA | located in, EXP PMID:11385575; EXP PMID:11509734; EXP PMID:11804595; EXP PMID:11960981; 16 more
- AP2A1: is active in, IDA PMID:14530274 | located in, EXP PMID:16262731; TAS; IEA
- ALCAM: is active in, IBA | located in, EXP PMID:15048703; IDA PMID:15294938; EXP PMID:16352806; EXP PMID:23169771; 5 more
- CACNA1C: located in, IDA; IDA PMID:11206130; EXP PMID:11741969; EXP PMID:12176756; 21 more
- IL22RA1: is active in, ISS (part of epithelial cell of lung); IBA | located in, TAS; IEA
- CD6: is active in, IBA | located in, EXP PMID:15048703; IDA PMID:15294938; EXP PMID:16352806; EXP PMID:16914752; 6 more
- NTRK3: is active in, IBA | located in, TAS PMID:7806211; TAS; IEA
- SSTR5 (somatostatin receptor 5): is active in, IBA | located in, IDA; TAS PMID:7908405; TAS; IEA
- RNF167: located in, EXP PMID:23129617; IEA
- IGLV4-3: located in, NAS PMID:20176268; NAS PMID:22158414; IEA
- TRBV7-4: is active in, IBA | located in, NAS PMID:20452950; IEA
- PACC1: located in, IDA PMID:31023925; IDA PMID:31318332; IEA
- GRM3: is active in, IDA PMID:28655286; IBA | located in, TAS PMID:8840013; TAS; IEA
- STEAP4: is active in, IBA | located in, IDA; EXP PMID:15897894; EXP PMID:18430367; ISS; 1 more
- FXYD5: located in, IDA PMID:11756660; IEA
- EBI3: located in, TAS PMID:8551575
- NRXN3: located in, TAS; TAS PMID:1621094 | is active in, IBA
- OR10J1: located in, TAS PMID:1370859; IEA
- SUMO1: located in, IDA PMID:19223394; IEA
- C8G: located in, NAS PMID:30552328
- TREM2: is active in, IDA (part of dendritic cell) PMID:16715077; IDA PMID:24078628; IDA (part of microglial cell) PMID:27477018; IBA | located in, IMP PMID:24990881; EXP PMID:25615530; IMP PMID:27589997; IDA PMID:27995897; 6 more
- BAIAP3: is active in, IBA | located in, IDA PMID:28626000; IEA
- BTN3A2 (butyrophilin subfamily 3 member A2): located in, IDA PMID:22767497; TAS; IEA
- PLAUR: is active in, IDA PMID:1689240; IDA PMID:28849762; IBA | located in, IDA; TAS PMID:10749881; EXP PMID:12376466; IDA PMID:12665524; 3 more
- LAMP2: is active in, IBA | located in, IDA; EXP PMID:17897319; EXP PMID:2912382; TAS; 1 more
- ROR2 (ROR family WNT receptor 2): is active in, IBA | located in, TAS PMID:1334494; TAS; IEA
- CHP1: is active in, IBA | located in, IDA PMID:11350981; IDA PMID:15035633; IMP PMID:29379881; TAS; 1 more
- OSBPL2 (oxysterol binding protein like 2): is active in, IBA | located in, EXP PMID:30581148; IEA
- IGLV3-22: located in, NAS PMID:20176268; NAS PMID:22158414; IEA
- PROM1: located in, IDA PMID:12042327; IDA PMID:24556617; TAS PMID:9389720
- SVIL: located in, IDA; IDA PMID:12711699; IEA
- GP1BB: located in, NAS PMID:3353370; TAS
- IGHV3-13: located in, NAS PMID:20176268; NAS PMID:22158414; TAS; IEA
- PLA2G6: located in, IDA; EXP PMID:18208975; IEA
- IGKV1-37: located in, NAS PMID:20176268; NAS PMID:22158414; IEA
- PGCKA1: located in, EXP PMID:38517886; IEA
- GPR18: is active in, IC PMID:27994074; IBA | located in, TAS; IEA
- CNR2: is active in, IDA PMID:32917725; IBA | located in, TAS; IEA
- PTGER1: is active in, IBA | located in, TAS PMID:8253813; TAS; IEA
- HCN2: located in, IDA PMID:10228147; EXP PMID:10524219; IDA PMID:22748890; TAS; 1 more
- GPRC6A: is active in, IBA; IEA | located in, TAS; ISS; IEA
- TRO: located in, TAS PMID:7758945
- HLA-E: located in, IDA; IDA PMID:17179229; EXP PMID:37264229; IDA PMID:9427624; 2 more
- C8A: located in, IDA; NAS PMID:30552328
- NHERF4: located in, EXP PMID:11950846; EXP PMID:19088451; IDA PMID:22627094; IEA
- SLC10A1: is active in, IBA | located in, IDA PMID:22029531; TAS PMID:8132774; TAS; IEA
- TRBV28: is active in, IBA | located in, NAS PMID:20452950; IEA
- SORT1 (sortilin 1): located in, IDA; IDA PMID:11331584; NAS PMID:14985763; IDA (part of adipocyte) PMID:15992544; 1 more
- PRLHR: is active in, IBA | located in, TAS PMID:8666380; TAS; IEA
- SLC38A2: is active in, IBA | located in, IDA; IDA (part of fibroblast) PMID:15581851; TAS; ISS; 1 more
- ADAM10: is active in, IDA PMID:33731436; IBA | located in, IDA; IMP PMID:20624979; EXP PMID:23676497; EXP PMID:24990881; 6 more
- GRB10: located in, TAS PMID:9006901
- SLC9A5 (solute carrier family 9 member A5): is active in, IBA | located in, EXP PMID:12205089; EXP PMID:15699339; EXP PMID:19276089; IDA PMID:21296876; 4 more
- NECTIN3: is active in, ISS; IBA | located in, EXP PMID:26038560; TAS; ISS; IEA
- TM4SF5: located in, IDA PMID:30956113; TAS PMID:9479038; IEA
- LIPH: located in, EXP PMID:12063250; IDA PMID:12963729; TAS; IEA
- GP6: is active in, IBA | located in, IDA; TAS PMID:10822077; TAS; IEA
- TNFRSF17: located in, TAS PMID:10908663; TAS; IEA
- CD47: is active in, IBA | located in, IDA; TAS PMID:10429193; EXP PMID:7691831; TAS PMID:7998989; 2 more
- ACSBG1: located in, IDA PMID:24269233; IEA
- ADAM2: is active in, IBA | located in, TAS PMID:9041139; TAS
- RDH8: located in, TAS PMID:10753906
- NRAS: is active in, IBA | located in, IDA; EXP PMID:15705808; EXP PMID:26701913; TAS; 1 more
- IL3RA: is active in, NAS PMID:29374162 | located in, EXP PMID:38702781; TAS; IEA
- LANCL1: located in, EXP PMID:16979580; TAS PMID:9512664
- CD46: is active in, IBA | located in, NAS PMID:1711570; TAS PMID:1711570; IDA PMID:20534589; TAS
- ATP6V0A1: is active in, IBA | located in, IDA PMID:17360703; TAS
- PRKCB: is active in, IEA | located in, IDA PMID:15632189; TAS
- CKAP4: located in, EXP PMID:18296695; EXP PMID:19144824; TAS; IEA
- SLC4A7: is active in, IBA | located in, IDA; IMP PMID:14578046; IDA PMID:29779931; TAS; 1 more
- ADORA2B: is active in, IBA | located in, IDA; TAS PMID:7558011; TAS; IEA
- SHANK3: located in, ISS (part of neuron spine; part of cerebral cortex neuron)
- WDPCP: colocalizes with, ISS | located in, ISS; IEA
- MAGI1: located in, IDA PMID:20298433; TAS PMID:9647739; IEA
- ENDOU: located in, TAS PMID:1710108
- CD80: is active in, IC (part of professional antigen presenting cell) PMID:11279502; IC PMID:24845157; IDA PMID:38467718 | located in, NAS PMID:1370389; EXP PMID:2794510; TAS; IEA
- SGCB: located in, NAS PMID:19899002; TAS PMID:7581448; TAS; IEA
- SYPL1: located in, TAS PMID:8034131
- GPD1L: located in, IDA PMID:17967977
- ADGRE2: is active in, IBA | located in, EXP PMID:22310662; EXP PMID:26841242; TAS; IEA
- AQP11: is active in, IBA | located in, IDA; IDA PMID:31546170; ISS; IEA
- SMPD3: located in, EXP PMID:15051724; TAS; ISS; IEA
- SACK1F: located in, EXP PMID:29789297; IEA
- CD151: is active in, IBA | located in, EXP PMID:22843693; EXP PMID:24723389; TAS PMID:8627808; NAS PMID:9602068; 2 more
- ECE1 (endothelin converting enzyme 1): is active in, IBA | located in, IDA PMID:18039931; EXP PMID:37835445; TAS; IEA
- ADCY10: located in, EXP PMID:15659711; IEA
- SLCO1B3: located in, IDA; TAS PMID:10779507; TAS
- ITCH: is active in, IDA PMID:34927784 | located in, IDA PMID:14602072; IEA
- SLC39A8: is active in, IBA | located in, EXP PMID:12504855; IDA PMID:18390834; EXP PMID:29337306; EXP PMID:31699897; 2 more
- TMEM81: is active in, IDA (part of spermatocyte) PMID:39423812; IBA | located in, ISS; IEA
- TSG101: located in, IDA PMID:17940959
- GSN: located in, IDA (part of T cell) PMID:23575248
- NOTCH3: is active in, IBA | located in, IDA; IDA PMID:15350543; TAS; IEA
- ZG16B: located in, IDA PMID:36232715; IEA
- RIC8A: is active in, IBA; IEA | located in, ISS; IEA
- SCN2A: is active in, IDA PMID:1325650; IDA PMID:17021166; IDA PMID:29844171 | located in, IEA; ISS
- UNC80: located in, IDA PMID:32494638; NAS PMID:34929720; TAS; IEA
- MC2R: is active in, IDA PMID:19535343; IBA | located in, EXP PMID:21862608; TAS PMID:9175632; TAS; IEA
- MFSD2A: is active in, IBA | located in, IDA; IDA PMID:26005865; IDA (part of endothelial cell; part of endothelial blood brain barrier; part of endothelium of capillary) PMID:26005868; EXP PMID:32572202; 4 more
- TRBV13: is active in, IBA | located in, NAS PMID:20452950; IEA
- ESYT1: located in, EXP PMID:29469807; IEA
- ENPEP: is active in, IBA | located in, IDA PMID:10692253; NAS PMID:8244382; TAS; IEA
- SLC2A7: is active in, IBA | located in, EXP PMID:16186102; IDA PMID:28083649; TAS; IEA
- TMPRSS12: located in, EXP PMID:23436708; IEA
- VPS28: located in, IDA PMID:17940959; IEA
- TYK2: is active in, TAS PMID:34813358 | located in, NAS PMID:1495999
- MYOF: located in, IDA; TAS PMID:10607832; EXP PMID:18502764; IDA PMID:26707827; 1 more
- RAC2: is active in, IBA | located in, NAS PMID:27048830; TAS
- GRM8: is active in, IBA | located in, TAS PMID:9473604; TAS; IEA
- YAP1: located in, IDA PMID:31835537; IEA
- TRBJ2-5 (T cell receptor beta joining 2-5): located in, NAS PMID:20452950; IEA
- TRAV38-1: located in, NAS PMID:20452950; IEA
- CCR3: is active in, IDA PMID:18587271; IDA PMID:28994588 | located in, TAS PMID:9302298; TAS; IEA
- F11R: located in, IDA; IDA (part of endothelial cell of umbilical vein; part of epithelial cell; part of leukocyte) PMID:11812992; TAS; IEA
- ANGPT1: located in, IDA (part of blood vessel endothelial cell) PMID:19424712
- TRAV40: located in, NAS PMID:20452950; IEA
- TACR3: is active in, IBA | located in, TAS PMID:1374246; IDA PMID:37968728; TAS; IEA
- CYTH2: is active in, IBA | located in, IDA; IDA PMID:17398095; TAS PMID:9417041; IEA
- SLC25A14: located in, TAS PMID:9852133
- BMPR1B: is active in, IBA | located in, EXP PMID:19726563; TAS; ISS; IEA
- GRAMD2A: located in, IDA PMID:29469807; IEA
- SLC12A3 (solute carrier family 12 member 3): is active in, IDA PMID:22009145; IDA PMID:36370249 | located in, TAS PMID:8670281; TAS; IEA
- TGM1: located in, IMP PMID:20663883; IDA PMID:7629111; IDA PMID:8824274; TAS; 1 more
- CIB1: located in, IDA; IDA PMID:19854831; IEA | part of, IDA PMID:20473878
- S1PR3: is active in, IBA | located in, IDA PMID:24851274; TAS PMID:9409733; TAS; IEA
- CYBA: located in, IDA PMID:17140397; NAS PMID:27048830; TAS; IEA
- ADAM8 (ADAM metallopeptidase domain 8): located in, IDA PMID:17548643; IDA PMID:18397961; TAS
- CADM3: located in, EXP PMID:38074074; TAS; ISS; IEA
- ADD1: colocalizes with, IDA PMID:25978380 | is active in, IBA | located in, IDA; IEA
- ARL4A (ARF like GTPase 4A): is active in, IBA | located in, IDA PMID:17398095; IEA
- LRRC38: located in, IEA; ISS PMID:22547800
- NFASC: is active in, IBA | located in, IDA PMID:30850329; TAS; IEA
- IFITM1: is active in, IBA | located in, IDA; EXP PMID:1383329; EXP PMID:19499152; IDA PMID:26354436; 3 more
- MYO1G: is active in, IBA | located in, IDA; IDA PMID:19968988; EXP PMID:20071333; IEA
- HTR5A: is active in, IDA PMID:9865521; IBA | located in, TAS PMID:7988681; TAS; IEA
- PRKAR2A: located in, TAS PMID:10799517; IDA PMID:21423175; IEA
- IGLJ1: located in, NAS PMID:20176268; NAS PMID:22158414; IEA
- PCDHB3: is active in, IBA | located in, TAS PMID:10380929; IEA
- ITM2B: is active in, IBA | located in, EXP PMID:18440095; IDA PMID:19114711; EXP PMID:19748705; EXP PMID:21752865; 2 more
- IGKV3D-11: located in, NAS PMID:20176268; NAS PMID:22158414; IEA
- CXCR1: is active in, IC PMID:10588510 | located in, TAS; IEA
- ATRN: located in, TAS PMID:10086356; EXP PMID:7539799; NAS PMID:9736737; IEA
- IGKV6-21: located in, NAS PMID:20176268; NAS PMID:22158414; IEA
- ST6GALNAC6: located in, NAS PMID:10702226
- TMEM237: located in, IDA PMID:30892938
- GPR143: located in, IDA; IDA PMID:16524428; TAS
- DSG2: located in, IDA; IDA PMID:17559062; IDA PMID:26918609; EXP PMID:27338829; 5 more
- STEAP1: is active in, IBA | located in, TAS PMID:10588738; IDA PMID:32409586; IEA
- SLC16A12: is active in, IBA | located in, IDA PMID:21778275; IDA PMID:23578822; IDA PMID:29088427; IDA PMID:31784090; 2 more
- THBD: is active in, IDA PMID:17379830 | located in, TAS PMID:2822087; TAS; IEA
- NPC1L1: is active in, IBA | located in, IDA PMID:19325169; IDA PMID:24336247; TAS; IEA
- NTSR2: is active in, IBA | located in, TAS PMID:9851594; TAS; IEA
- LEPR: located in, IDA; EXP PMID:19159218; IEA
- LRP5: located in, IDA PMID:17680723; TAS
- PROM2 (prominin 2): located in, IEA; ISS PMID:12514187
- VMP1: located in, EXP PMID:17724469; IEA
- STX11: is active in, IDA PMID:21388490; IDA PMID:26771955; IBA | located in, IEA
- DGKB: is active in, IBA | located in, EXP PMID:11719522; IDA PMID:11719522; TAS; IEA
- SLC25A5: located in, TAS PMID:2168878
- FGF10: located in, IDA PMID:16597614
- ADAM17: is active in, IBA; IEA | located in, IDA PMID:17786981; IDA PMID:24337742; EXP PMID:36078095; TAS; 1 more
- DUOX2: is active in, IBA | located in, IGI with DUOXA2 PMID:16651268; IDA PMID:19339556; IGI with DUOXA2 PMID:25761904; TAS
- IGHG4: located in, NAS PMID:20176268; NAS PMID:22158414; IEA
- GCSAM (germinal center associated signaling and motility): located in, EXP PMID:31570756; IEA
- SLC8A2: is active in, IC; IBA | located in, TAS; ISS; IEA
- NPSR1: is active in, IBA | located in, EXP PMID:15947423; IDA PMID:15947423; IDA PMID:16790440; TAS; 1 more
- MAGT1: located in, IDA PMID:19717468; TAS; IEA
- MPIG6B: is active in, IBA | located in, IDA PMID:11544253; TAS; IEA
- CSF2RB: is active in, NAS PMID:1396555 | located in, NAS PMID:1495999; NAS PMID:1702217; TAS PMID:7556069; TAS; 1 more
- LILRB1: is active in, IBA | located in, EXP PMID:20448110; EXP PMID:24453251; EXP PMID:29262349; TAS; 1 more
- RHD: is active in, IBA | located in, TAS PMID:1438298; EXP PMID:1544931; EXP PMID:3142870; TAS; 1 more
- SLITRK2: located in, EXP PMID:27812321; IMP PMID:35840571; TAS; IEA
- BCAM: is active in, IDA PMID:31413112; IBA | located in, EXP PMID:15238148; TAS PMID:7777537; TAS PMID:9166867; IEA
- JAG2: located in, TAS; IEA; ISS PMID:10910909
- STIM2 (stromal interaction molecule 2): is active in, IBA | located in, IDA PMID:18160041
- NIPA2: located in, IMP PMID:25347071; IEA
- NUMB: located in, IDA; EXP PMID:18657069; TAS; IEA
- ITGA5: located in, EXP PMID:17158881; IDA PMID:19141530; TAS; IEA
- P2RX7: is active in, IBA | located in, IDA PMID:12107182; TAS (part of microglial cell) PMID:17299767; EXP PMID:23303206; EXP PMID:28326637; 4 more
- SLC6A19: is active in, IBA | located in, EXP PMID:19185582; EXP PMID:26240152; TAS; IEA
- DAGLA: located in, EXP PMID:27595600; TAS; IEA
- DTNB: is active in, IBA | located in, NAS PMID:19899002; TAS
- SLC16A11: is active in, IBA | located in, IDA PMID:28666119; IEA
- SLCO1B1: located in, IDA; TAS PMID:10358072; TAS
- P2RX4: is active in, IBA | located in, IMP PMID:10515189; IC PMID:11606481; TAS (part of microglial cell) PMID:17299767; IDA PMID:23303206; 5 more
- CNGB1: is active in, IBA | located in, TAS; ISS
- IGHV3-20: located in, NAS PMID:20176268; NAS PMID:22158414; IEA
- ITGB3: is active in, IDA PMID:20020534 | located in, IDA; IDA PMID:15466936; IDA PMID:19141530; TAS PMID:2452834; 3 more
- FMNL3: located in, IDA; EXP PMID:22275430; IEA
- ZDHHC20: located in, IDA; IDA PMID:16647879; EXP PMID:27153536; IEA
- PTPRM: located in, IDA; EXP PMID:10753936; NAS PMID:1655529; IEA
- CEACAM4: is active in, IBA | located in, TAS PMID:2050678
- TJP3: is active in, IBA | located in, IDA; EXP PMID:21411630; IEA
- EPHA1: is active in, IBA | located in, IDA (part of keratinocyte) PMID:16862074; IDA PMID:19118217; TAS; IEA
- SLC20A1: is active in, IBA | located in, IDA; IDA PMID:19726692; TAS PMID:8041748; TAS; 1 more
- CA2: is active in, IBA | located in, IDA PMID:15990874; IEA
- RFFL: is active in, IBA | located in, IDA PMID:15069192; IEA
- RNPEP: located in, TAS PMID:10467730; ISS PMID:9405297
- OR5AN1: is active in, IDA PMID:25901328; IBA | located in, IEA
- RANGRF: located in, IC PMID:18184654; EXP PMID:21447824; IEA
- FLT4: is active in, IBA | located in, IDA; EXP PMID:20445537; IDA PMID:7898938; TAS PMID:8386825; 2 more
- HLTF: located in, NAS PMID:3126079
- IGKV1-8: located in, NAS PMID:20176268; NAS PMID:22158414; IEA
- PTPRH (protein tyrosine phosphatase receptor type H): located in, IDA; TAS PMID:8294459; IEA
- GFRA2: is active in, IDA PMID:9576965 | located in, TAS; ISS; IEA
- CEACAM5: is active in, IBA | located in, IDA; IDA PMID:10864933; IDA PMID:10931872; EXP PMID:18086185; 6 more
- TNFRSF10C: is active in, IBA | located in, IDA PMID:9314565; TAS PMID:9314565; TAS; IEA
- CXCR6: located in, TAS PMID:9166430; TAS; IEA
- DAPP1: is active in, IBA | located in, IDA PMID:17823121; TAS
- GPR42: is active in, IBA | located in, TAS PMID:9344866; IEA
- ACKR4: located in, TAS PMID:10734104; TAS PMID:10767544; TAS; IEA
- ARRB2 (arrestin beta 2): located in, IDA; IDA PMID:18604210; TAS PMID:21149639; IEA
- GNAS: located in, IDA; TAS PMID:9727013; TAS; EXP PMID:27120771; 2 more
- TNFRSF1A: is active in, IEA | located in, TAS PMID:1698610; NAS PMID:33495445; IPI PMID:8387891; TAS; 1 more
- TACR2 (tachykinin receptor 2): is active in, IBA | located in, IDA; TAS PMID:2173708; IDA PMID:37968728; TAS; 1 more
- TRAV10: located in, NAS PMID:20452950; IEA
- IGHV3-49: located in, NAS PMID:20176268; NAS PMID:22158414; IEA
- STX2: is active in, IBA | located in, IDA PMID:21720706
- TRBV25-1: is active in, IBA | located in, NAS PMID:20452950; IEA
- KIR2DS1: is active in, IBA | located in, IDA PMID:18682925; EXP PMID:23715743; EXP PMID:9430221; TAS; 1 more
- SLC22A5: is active in, IBA | located in, IDA PMID:17509700; EXP PMID:33334877; IC PMID:9618255; TAS PMID:9916797; 3 more
- BST1: is active in, IBA | located in, IDA (part of stromal cell of bone marrow) PMID:8202488; TAS; IEA
- PLEKHN1: located in, IDA; EXP PMID:25043870; IEA
- SLC5A3: is active in, IBA | located in, IDA; TAS PMID:1372904; IDA (existence overlaps cellular response to stress) PMID:25756525; TAS; 1 more
- GPR75: is active in, IC (part of neuron) PMID:29772059; IBA | located in, IDA; TAS PMID:10381362; IEA
- CMKLR1: is active in, IBA | located in, IDA PMID:14530373; IDA PMID:27716822; TAS PMID:9425281; TAS; 1 more
- CNKSR2: is active in, IBA | located in, IDA PMID:14597674
- TM9SF2: located in, TAS PMID:9729438
- CFTR: is active in, IBA | located in, EXP PMID:10792060; IDA PMID:11524016; IMP PMID:11707463; EXP PMID:12588899; 18 more
- TRBV7-9: is active in, IBA | located in, NAS PMID:20452950; NAS PMID:2426193; TAS; IEA
- EPOR: is active in, IEA | located in, IDA; TAS PMID:1848667; TAS; ISS; 1 more
- ACE: is active in, IDA PMID:1668266; IDA PMID:8626443; IBA | located in, EXP PMID:12386153; IDA PMID:16186248; EXP PMID:1668266; IDA PMID:17077303; 3 more
- IGLV5-39: located in, NAS PMID:20176268; NAS PMID:22158414; IEA
- PLCB4: located in, IDA; IDA PMID:35284927; IEA
- PRSS8 (serine protease 8): is active in, IBA | located in, IDA PMID:19911255; TAS PMID:7768952; TAS; IEA
- C4B: located in, NAS PMID:19783065; NAS PMID:6906228; TAS
- ASTL: located in, ISS; IEA; ISS PMID:22206759
- CASR: is active in, IDA PMID:20798521; IBA; IEA | located in, EXP PMID:15572418; IDA PMID:16740594; IDA PMID:17555508; IDA PMID:19789209; 9 more
- YKT6: located in, IDA PMID:9211930
- SYTL1: is active in, IBA | located in, IDA PMID:18266782; ISS; IEA
- FCRL3: located in, EXP PMID:20190142; EXP PMID:36070373; IEA
- GPR55 (G protein-coupled receptor 55): is active in, IDA PMID:12933806; IBA | located in, IDA PMID:18757503; TAS PMID:9931487; IEA
- LRRC52: located in, IEA; ISS PMID:22547800
- HTR6: is active in, IDA PMID:37327704; IBA | located in, TAS PMID:8522988; TAS; IEA
